# spermine

Organism: Homo sapiens
Source: DSigDB
Evidence: ChEMBL activity

Targets (4):
- CASP2 (caspase 2)
- CASP3 (caspase 3)
- CYP2C19 (cytochrome P450 family 2 subfamily C member 19): Potency 7943.3 nM; AC50 7943.28 nM
- EHMT2 (euchromatic histone lysine methyltransferase 2): Potency 12589.3 nM
